Organism: Homo sapiens
Source: ChEA3 tissue library, cervix
Content: genes co-expressed with the factor in samples of this tissue

Co-expressed genes (300):
SLN YBX1P5 TRAV41 RPL17P37 RP5-854E16.2 QTRT1P1 RP11-166J5.1 FAM8A6P RP11-713C19.2 ASS1P4 RP11-726G23.10 GJA8 TRIM77 MTND1P20 OR5D15P GCNT1P2 MTCO2P3 OR9K1P RP4-655L22.5 HPRT1P2 RP11-782E2.2 OR8C1P AC005539.2 RBMXL2 OR8D4
AC006499.7 HOMER2P2 POLR2CP1 OR2A12 PRKACG CEACAMP4 H1-7 MPC1L BRWD1P3 RP11-341B24.3 ELK2AP OR5G4P AKR1B1P7 TECRP2 HMGB3P3 RP1-253B10.1 HOMER2P1 RP11-69L16.3 IFITM8P CTD-2537I9.19 TRAV19 RP11-571E6.1 FTH1P27 LLPAC-136A2.1 FGFR3P6
RP11-342F21.1 PIN1P1 RP11-272G22.3 TUBB8P5 RPL12P22 RP11-368M16.10 ACTG1P4 ALDOAP1 RP4-718P11.1 MTND6P2 CTBP2P7 MORF4L2P1 VDAC1P5 CH507-9B2.2 VDAC1P7 RP4-612B18.3 RP11-571M6.15 AP000275.64 IMPDH1P10 MTND4P13 RP11-54I5.1 PRPS1L1 DUSP5P2 AKR1B1P4 RPL18AP15
RP1-161C16.1 RBM22P13 MORC1 RP11-274M17.1 RBBP4P5 CTD-2200P10.1 HNRNPA1P24 RP11-529A4.4 MTND1P15 DNMT3L NYX PHB1P1 SNRPEP10 CTD-2192J16.22 RP1-130G2.1 XXBAC-BPG181M17.5 HMGB3P10 OR4C10P CLEC4GP1 OR10H3 VN1R92P REG1B CH17-118O6.4 RP11-973N13.2 MTND5P3
DMRTB1 MT-ND4 SRIP3 WNT6 CTB-1144G6.5 KRT18P46 YRDCP3 AC009065.1 OR2S1P CTD-2140B24.4 RP4-560B9.4 RP11-419C19.1 PAWRP1 RP11-550C4.4 RP4-590F24.1 IGLV1-41 RPS5P3 CTB-162E12.1 PNLIP MTND5P13 MTND4P10 RPL19P18 MAG RP11-447G11.1 PPIAP22
CTD-2509G16.3 MKRN4P RP11-10G15.4 BMP10 ADIPOR1P2 AC004987.10 NKX2-1 CCT4P1 CAMK2N2 NACAP5 RP5-1061H20.3 ATP5PDP2 TRIM6-TRIM34 PKMP2 ELANE RP11-425L10.1 MSMP OR2R1P MYRFL SLC15A5 JSRP1 RPLP2P1 URGCP-MRPS24 PRTN3 MMP27
AC103564.6 AC004987.9 MTCO1P18 RP11-42L13.3 KIR3DL2 NPAP1P4 RP11-419N10.5 CSPG4P3Y CSPG4P4Y RP11-345K9.3 TDGP1 RP11-244F12.1 KRT125P MRPS21P3 OR13C6P PDHA2 CYCSP6 FAM32BP CTD-2008P7.6 DNAJB3P SERPINA12 OR2A14 FAM171A2 GIP AC018865.5
EEF1DP4 GLULP4 PRG3 RWDD4P2 TMEM160 HJV RPL5P6 TAS2R9 XTBD1P1 FOXE3 ACTG1P16 P2RX6P ELOVL3 CTD-2410N18.5 RP11-640N20.9 SYCE3 CTD-2587H24.4 RTEL1P1 RP11-655B23.1 AC009517.2 OR14I1 MTCO1P48 PTH2 TRAV39 CXXC1
FAM86LP ABCF2P1 RBMXL3 PDLIM1P2 PGBDF RP11-129H15.4 RP11-15K19.2 BFSP2 SUMO2P10 RP11-352E6.2 RP11-451J24.1 RPL31P15 CPA5 ATP5PBP6 MIMS3P RP1-179P9.3 RP11-118B18.3 RP1-95L4.2 RP11-344L21.1 SLC25A6P2 RPS16P9 HRCT1 GNAO1 TGM7 TBATA
RP11-159J3.1 UQCRHP2 CCDC169-SOHLH2 H3P44 CCDC177 RP11-47G4.1 WNT8A CTD-2616J11.11 RNF126P1 DNM1P17 C19orf81 RP11-216L13.17 MMP15 BPIFA2 ABCD1P2 CTD-2207O23.10 PLIN4 RP11-889L3.4 IGHV3-65 RP11-12M9.4 S100A11P2 LYPD3 ZKSCAN8P2 RP11-544M22.13 MTND6P24
RP11-577N1.2 HDGFL1 FZD2 CHAT AC006195.2 EEF1E1-BLOC1S5 RP11-1166P10.7 AC009299.5 VWC2L HMGB1P18 KCNA10 AC003006.7 EEF1A1P34 UCN OR13A1 RP11-777J24.1 AHCYP4 SYNGR3 C1orf94 OTOF TXNDC8 RP11-325P15.1 TLE5 RTN4RL1 CTD-2518G19.1
LRFN1 MRGPRE CYB5R3 HMGA1P6 RP11-449L13.2 RP11-80H5.5 SYT7 MTCO2P22 CEBPA PEBP4 CALY ZBED1 CTD-2620I22.2 CSAG4 ALDOAP2 RP5-828K20.1 CDCP2 CTB-88F18.4 ELOBP1 TNRC18P2 RPL5P10 LRRC26 RPL37P1 PABPC1P10 TAS2R62P

Transcription factor: NOBOX (NOBOX oogenesis homeobox)
